GO term: meiosis I
Species: Danio rerio
Database: Gene Ontology annotations
Description: The first meiotic nuclear division in which homologous chromosomes are paired and segregated from each other, producing two haploid daughter nuclei.
Identifier: GO:0007127
Synonyms: meiosis I nuclear division
Parent terms: is a meiosis I cell cycle process; is a meiotic nuclear division
Child terms with annotated genes: reciprocal meiotic recombination (19); male meiosis I (5); female meiosis I (2); homologous chromosome segregation (16)
Aspect: biological process
Evidence codes: IEA electronic annotation

Genes annotated directly: involved in, IEA (4):
- atm (ATM serine/threonine kinase)
- m1ap (meiosis 1 associated protein)
- msh5 (mutS homolog 5)
- mus81 (MUS81 structure-specific endonuclease subunit)

Further genes annotated to more specific terms (32):
bag6l cenpx e2f5 firrm gb:ex154042 hormad1 mei4 meiob meioc mlh1 mnd1 ndc80 prdm9 pttg1 rad51d rad54b rad54l rmi1 rnf212 sgo2 shoc1 si:ch211-199g17.9 slx4 smc1b spata22
sycp1 tdrd9 terb2 tex15 top2a top2b trip13
